positive regulation of long-term synaptic depression
Homo sapiens, miEAA, miRPathDB GO Biological process mature

microRNAs (2):
- hsa-miR-190a-3p
- hsa-miR-5011-5p
